tumour
Homo sapiens, Harmonizome dataset GeneRIF Biological Term Annotations

A benign or malignant tissue growth resulting from uncontrolled cell proliferation. Benign neoplastic cells resemble normal cells without exhibiting significant cytologic atypia, while malignant cells exhibit overt signs such as dysplastic features, atypical mitotic figures, necrosis, nuclear pleomorphism, and anaplasia. Representative examples of benign neoplasms include papillomas, cystadenomas, and lipomas; malignant neoplasms include carcinomas, sarcomas, lymphomas, and leukemias. (Experimental Factor Ontology, EFO_0000616)

Set type: biological term
Association: gene-biological term associations from literature-supported statements describing functions of genes
Measurement: association by literature curation

Genes (889):
NODAL, GJA1, VEGFC, BRAF, MAPK3, FBXW7, GCG, PIK3CD, PTPRJ, WASL, SOX10, INS, LGALS1, CYGB, TWIST1, HSP90AA1, SOCS4, LAMC2, VIM, VEGFD, KMT2B, DAP, GCNT1, ABCB5, MTOR,
CCND1, TGFBI, MEN1, CXCL9, VHL, PRL, TGFBR1, CCN2, PLA2G3, PCNA, CCBE1, RBL2, HES6, PTCH1, NFKB2, BEX1, LEP, FOXP1, MIR451A, FLT1, TUBA4A, CASP2, ST14, MSX2, SPARC,
ENO1, IDH2, SOCS1, S100A13, SERPINA1, TIMP2, CXCR3, EIF2AK4, MIR210, BBC3, SPN, ANGPT1, CDH13, BMI1, NEWENTRY, CAV1, WNT1, SERBP1, CERS1, TSC2, SSBP1, EPCAM, SERPINB4, HOXB5, KLK14,
TNFRSF10B, THY1, PIK3CA, TRMT9B, DKC1, MUC16, NKX3-1, EGLN3, CRH, NR3C1, NES, HES1, FGFR2, SOD1, ELAVL1, NANOG, SMARCA4, NUPR1, IGF2, SPINK1, MTHFR, MIR205, NR1H4, FAIM2, NEUROD1,
NFKB1, TNFRSF25, ILK, SDC1, CALB2, AHR, IRF1, SMAD7, PARK7, SPP1, CYP1A1, CD247, CRABP1, TNFAIP3, SUMO1, CDX2, IDH1, PTPRT, GHRL, PLAU, TERT, RGS16, LMO4, PPP1R9B, DOK1,
MIR200C, KISS1R, PGR, SAA1, KLK10, GPX7, PRKAB1, MIR9-1, EPAS1, TFPI2, MUC4, CGA, WT1, FGL2, MIR371A, LYVE1, ST6GAL1, FOXE1, CDK6, WNT2, CKS2, ALKBH2, MIR874, MIR182, PDCD5,
VEGFA, PRDM1, PCDHGC3, AKR1E2, LIN9, CPNE1, NET1, FAAH, AFP, TERF2, PLA2G10, CYLD, CXCL13, GSK3B, LTF, MIR18A, FOS, MIR503, MT1E, CASP10, PLA2G2A, AURKA, RBM5, DCC, AXIN1,
GMNN, FOXM1, MMP8, MIR193B, CLU, MIR519A1, CD44, CHRNA7, DNM2, ENG, INPP5J, IGF2R, MIA3, USP7, PLA2R1, TFAP2A, PEBP1, LLGL1, EDN3, CEACAM1, CDC73, PDPN, AKR1C3, DCN, CCL19,
F3, MALT1, RAC1, JUP, CPD, CXCL8, DDR2, BAX, CLEC1B, ITGB1, NKX2-1, UGT8, BAP1, CSPG4, IL2, LIMS1, ABCC1, MIR23B, MYBL2, LMNA, CDH16, SEMA6B, SASH1, MDC1, EPHB2,
CRTC3, PFKFB3, FURIN, MGMT, GJB2, AURKC, TRIM37, RB1, TNFRSF1A, IL1RN, TYMS, SLC26A4, TM9SF4, CAPNS1, CSMD1, MMP13, APC, MIR150, MIR21, SRCIN1, RELA, RNF111, MIR105-2, MUTYH, GALNT3,
NCOA3, BCL2L14, FGFR1, TSC1, CTBP2, SETD2, KLC1, CD82, TXN, MTUS1, TLR3, EHF, CCN1, ADAM17, MCM2, ATF4, EWSR1, MIR125A, CDK2, NOTCH3, MCM5, HLA-C, RHOA, LCK, BAG1,
PIDD1, CCR1, PCDH17, KL, LYPD3, EZR, PRAME, MMP2, CDCP1, CX3CL1, ADGRA2, CLDN5, MIR105-1, GAD2, HSF1, SCGB3A1, ITGAV, MME, SNAI2, MMP9, APEX1, WEE1, HSPA1A, KRT19, ADRB2,
CSNK2A1, CTTN, WNT5A, TAGLN, GPER1, IL2RB, BACH1, HTT, MKI67, ITGB3, RNF43, MAPK1, YBX1, AR, INHBC, PTK2, MLH1, MUC1, CCL20, CTNNB1, CHEK2, MAD2L1, CENPF, SEMA5A, OSR1,
BSG, PMS2, ANXA1, TLE6, SULF1, EGLN1, CRTC1, IQGAP2, APP, SIRT1, EGFR, MIR149, TNFSF13B, MIR223, IL6R, XPC, COL4A1, HPSE, YWHAE, CSNK2B, ROCK1, MMP7, CCN4, DAPK1, ALCAM,
MIR372, BRCA2, NOD2, DROSHA, KIT, FLCN, IKBKB, TP53, CFTR, SOCS7, TGFBR2, SOD2, CYP2C9, PDCD4, TUBB3, IL6, CHD5, SKP2, ZNF300, NEDD9, CTSB, CASP8, FRMD3, MTDH, ZDHHC14,
FGF2, TNIP1, BRMS1, PALB2, SUZ12, IL2RG, ZFX, HAVCR1, CCNL1, TP63, LEPR, RGSL1, CXCL10, FASLG, MIR422A, TNFRSF1B, RPTOR, DPYD, CCL2, EPO, IGF1, SOX9, POSTN, INHA, ADPGK,
HLA-A, UCHL1, PARP1, CD74, ABCB1, CCNA1, CBY1, PTGS2, GPC3, TP53BP1, PODXL, DLL4, MIR373, TNFRSF11B, SQLE, GRP, KRT16, SLC16A7, MIR101-1, MMP11, LGALS3, IL4R, KAT5, PPARG, LIN28A,
ETS1, TSHR, TBX3, TRIM16, INPP5D, OS9, VANGL2, HRH4, PLAUR, CDH3, TK1, PTPN6, ERBB4, ID4, PPP2R5A, TP73, CDH1, CTSS, CITED2, TMPRSS2, MMP1, EPOR, CGB3, CDKN2A, AKT2,
TIMP3, ARNT, LGR5, AGTR1, CFLAR, KLF6, CCL7, ITGB4, ZFP82, FCGR3A, CHD1L, HDAC11, LIMK1, KRAS, BCL6B, KLF4, NOS2, IL12B, RNASET2, RPS6KA2, STOML2, B2M, IGFBP1, JUND, IGFBP5,
SPINT2, P3H2, ALDH3A1, MMP16, DICER1, CCL5, SEMA4F, TF, CYP2E1, BCL2L15, PLK1, SERPINB3, LHX6, TFAP2C, GPR55, SFRP1, PRKD2, E2F1, TPO, PTPA, AMER1, LATS1, EPHB4, RBM3, JADE1,
GH1, TYMP, PIK3CG, BCL6, CD276, DAP3, MIR29B1, ABCG2, ID1, DKK4, POU5F1, NONO, PCOLCE, WNK2, AURKB, TBL1XR1, CXCR2, MIR92A2, CITED4, NRCAM, SLC16A1, SMPD3, AZF1, CD1A, EDN1,
FABP1, IL1A, TNIP2, IFNG, PROM1, CLDN4, FUT4, GJA3, TRIP12, ESM1, KPNB1, SOX2, MCL1, RHOC, CCN5, RBBP8, CALCA, PIAS4, ING4, SLC38A3, CXCL5, SMARCC1, GJC1, SHH, RWDD3,
DUSP26, HDAC1, IGFBP3, RUNX3, TMPRSS6, PCDH10, FHIT, ACE, ALDH1A1, CEBPA, F2RL1, IL24, MIR10B, PAX8, DLEC1, TNFSF15, ATM, CD99, RALB, PARVB, JUN, SKI, MIR17, MIR92A1, SLC29A1,
BIRC5, MITF, PAX2, PAEP, ITGA2, HSP90B1, KPNA2, CXCR4, SRC, KLK6, CD163, CAT, EZH2, NRBP1, PRDM2, MYB, HSPA4, MIR29A, FAP, SP3, SERPINE1, HTR1B, STAT3, KLK15, MIR126,
SEM1, CCL28, CD151, NF1, MSH2, DPP4, CADM1, CEACAM5, MXI1, PECAM1, CDK8, SIX1, HRAS, ITCH, SDC2, MIR203A, CNR1, TIMP1, MAPK14, S100A4, CUX1, RUVBL1, PDGFRA, FGF18, HMGB1,
CCR2, MIR375, NSUN2, NEDD4, APLN, MIR211, MIA2, KLK3, CXCL1, CHEK1, LTA, SERPINF1, IL4, NF2, ROBO1, S100A1, RAP2B, EGF, RELN, REC8, BRCA1, TLR2, MICA, USP11, SEMA3E,
TERC, ADAM10, SP1, TP53I11, HMGCR, HSPB1, CEACAM6, S100A8, LIMD1, AREG, MIR30D, TOP2A, ERBB2, UNC93A, FZD7, SLC34A2, LIMA1, NHERF1, UHRF1, CDKN1A, IGFBP7, C1QA, HNRNPU, ESR2, WNT7A,
PKP4, MIEN1, LIG4, ERG, RSF1, MIR10A, CSF3, SLC28A1, ETV4, HTR2B, WNT11, CDH2, TNC, MIR195, KLK4, NDRG1, SIRT2, FSCN1, MIR16-2, GADD45A, DDX5, CRP, PLCE1, SLC8A2, CYP3A4,
PTEN, MIR146B, TGFB1, MMP3, MMP17, GSTP1, CD80, SMARCA2, IL18, SLC5A8, MIR215, ESR1, HIF1A, MAML2, SMO, MMP14, CD14, HGF, MDK, CDKN1B, PRSS21, APRG1, ACP5, KRT9, TLR4,
AIMP1, MDM2, HLA-B, CKS1B, TRIM13, CHI3L1, SGK1, NEDD4L, HTR4, MIR16-1, AKR1B10, MCM7, MET, FOSL1, FXYD5, KLRK1, H2AX, MAP3K2, ROR2, FGF8, AQP1, GATA3, CLDND1, BDNF, LUZP4,
S100A9, NME1, ING1, MIR206, CRADD, BMP7, MYC, MIR125B1, KMT2A, ADAMTS8, FABP2, SERPINB5, ERBB3, HIF1AN, NFKBIA, NUCKS1, TNFSF10, THBS1, BBS9, BCL2, SOCS5, ACTN4, FOXP3, CREBBP, MDM4,
FOCAD, LCN2, SCN1B, NCOR2, MMP12, SLIT2, DAB2, SOD3, CCN6, THBS4, IL17A, HOXA9, EGR1, KRT7, SLC16A4, PTTG1, TRIM33, SMAD4, IL2RA, SIRT7, GLCE, NR5A1, PPP2CA, PROX1, IL10,
EREG, KRT14, MIR584, NTRK1, HYOU1, NOL3, MT-ND1, PML, SNAI1, MSH6, NRG1, EGLN2, BNIP3, FGFR3, RICTOR, SMARCB1, VDR, MIF, MIR378A, SDHB, UNC5C, EFNB2, LIPH, KITLG, RASSF1,
SGCA, PRKCI, SPRY2, AXL, MEG3, KDR, IGF1R, AKT1, VEGFB, ADIPOQ, CHFR, PARD3, MIR145, IL23A, GRIA2, TNF, ZEB2, CD9, ZEB1, XRCC5, AKT3, GJA4, PIWIL2, PLIN2, PAX3,
FOXG1, ADGRB1, CDX1, HTR1A, SLC2A1, MIR155, BCL2L10, GPAT3, CBL, WWOX, CLDN7, CA9, UVRAG, SOCS3, BECN1, DACH1, KIDINS220, EEF1A2, NMU, MPHOSPH8, TAC1, CTSL, STK11, PTP4A3, ADA2,
RLN1, TACSTD2, SSTR1, MRE11, EDN2, VCAM1, NTN1, ANXA7, COP1, SATB1, CASP3, FLT4, MIR29C, TERF1
